# intellectual developmental disorder with abnormal behavior, microcephaly, and short stature

Organism: Xenopus tropicalis
Source: Alliance of Genome Resources disease annotations
Evidence codes: IEA electronic annotation

An autosomal recessive intellectual developmental disorder that is characterized by abnormal behavior, microcephaly, and short stature and that has material basis in homozygous mutation in the PUS7 gene on chromosome 7q22.

Associated genes (1):
- pus7 (pseudouridine synthase 7): implicated via orthology, IEA based on PUS7 (Hsa), Pus7 (Dme)

Identifier: DOID:0081265
Synonyms: IDDABS; IDDBAS
Parent terms: is a autosomal recessive intellectual developmental disorder; is a microcephaly; is a Dwarfism
